GO term: sensory perception of taste
Species: Bos taurus
Database: Gene Ontology annotations
Description: The series of events required for an organism to receive a gustatory stimulus, convert it to a molecular signal, and recognize and characterize the signal. Gustation involves the direct detection of chemical composition, usually through contact with chemoreceptor cells. This is a neurological process.
Identifier: GO:0050909
Synonyms: gustation; sense of taste; taste; taste perception
Parent terms: is a sensory perception of chemical stimulus
Child terms with annotated genes: detection of chemical stimulus involved in sensory perception of taste (28); sensory perception of bitter taste (28); sensory perception of sour taste (4); sensory perception of sweet taste (5); sensory perception of umami taste (3)
Aspect: biological process
Evidence codes: IEA electronic annotation; ISS sequence or structural similarity

Genes annotated directly (1):
- CD36 (CD36 molecule (CD36 blood group)): involved in, ISS

Genes annotated directly: involved in, IEA (23):
- GNG13 (G protein subunit gamma 13)
- BOTA-T2R10B (bitter taste receptor T2R10B)
- LOC782957 (taste receptor, type 2, member 46)
- TAS1R2 (taste 1 receptor member 2)
- A0A3Q1ML22
- T2R65A (bitter taste receptor Bota-T2R65A)
- TAS2R39 (taste 2 receptor member 39)
- TAS2R46 (taste receptor, type 2, member 46)
- TAS2R42 (taste receptor, type 2, member 42)
- TAS1R3 (taste 1 receptor member 3)
- TAS2R16 (taste 2 receptor member 16)
- CALHM1 (calcium homeostasis modulator 1)
- TAS2R10 (taste receptor, type 2, member 10)
- CALHM3 (calcium homeostasis modulator 3)
- T2R10C (bitter taste receptor Bota-T2R10C)
- A0A3Q1LRA2
- T2R12 (bitter taste receptor Bota-T2R12)
- TAS2R7 (taste 2 receptor member 7)
- TAS2R8 (taste 2 receptor member 8)
- TAS2R4 (taste 2 receptor member 4)
- TAS2R1 (taste 2 receptor member 1)
- TAS2R60 (taste 2 receptor member 60)
- TAS2R38 (taste 2 receptor member 38)

Further genes annotated to more specific terms (14):
- ASIC2 (acid sensing ion channel subunit 2)
- ASIC3 (acid sensing ion channel subunit 3)
- CA6 (carbonic anhydrase 6)
- GNAT2 (G protein subunit alpha transducin 2)
- GNAT3 (G protein subunit alpha transducin 3)
- LPO (lactoperoxidase)
- PIGR (polymeric immunoglobulin receptor)
- PIP (prolactin induced protein)
- PKD1L3 (polycystin 1 like 3, transient receptor potential channel interacting)
- PKD2L1 (polycystin 2 like 1, transient receptor potential cation channel)
- RGS21 (regulator of G protein signaling 21)
- RTP1 (receptor transporter protein 1)
- RTP2 (receptor transporter protein 2)
- RTP3 (receptor transporter protein 3)
